GO term: inclusion body
Species: Canis lupus familiaris
Database: Gene Ontology annotations
Description: A discrete intracellular part formed of aggregated molecules such as proteins or other biopolymers.
Identifier: GO:0016234
Parent terms: is a intracellular anatomical structure
Child terms with annotated genes: aggresome (6); nuclear inclusion body (7); glial cytoplasmic inclusion (1); Lewy body (7); neurofibrillary tangle (1)
Aspect: cellular component
Evidence codes: IDA direct assay; IEA electronic annotation

Genes annotated directly (1):
- ZP2 (zona pellucida glycoprotein 2): located in, IDA PMID:12052239

Genes annotated directly: located in, IEA (12):
- AGL (amylo-alpha-1, 6-glucosidase, 4-alpha-glucanotransferase)
- BAG5 (BAG cochaperone 5)
- GYS1 (glycogen synthase 1)
- HAP1 (huntingtin associated protein 1)
- HDAC6 (histone deacetylase 6)
- HTT (huntingtin)
- KEAP1 (kelch like ECH associated protein 1)
- MT-III (transcription initiation factor TFIID subunit 4)
- PRNP (prion protein)
- SNCA (synuclein alpha)
- SQSTM1 (sequestosome 1)
- WDFY3 (WD repeat and FYVE domain containing 3)

Further genes annotated to more specific terms (18):
- ATF4 (activating transcription factor 4)
- ATXN1 (ataxin 1)
- CLU (clusterin)
- FBXO7 (F-box protein 7)
- GPX1 (glutathione peroxidase 1)
- HERPUD1 (homocysteine inducible ER protein with ubiquitin like domain 1)
- LRRK2 (leucine rich repeat kinase 2)
- NUB1 (negative regulator of ubiquitin like proteins 1)
- NUP153 (nucleoporin 153)
- NUP98 (nucleoporin 98 and 96 precursor)
- PRKN (parkin RBR E3 ubiquitin protein ligase)
- PSEN1 (presenilin 1)
- RAD18 (RAD18 E3 ubiquitin protein ligase)
- RNF32 (ring finger protein 32)
- SLF1 (SMC5-SMC6 complex localization factor 1)
- STUB1 (STIP1 homology and U-box containing protein 1)
- TPR (translocated promoter region, nuclear basket protein)
- TRIM37 (tripartite motif containing 37)
